Organism: Homo sapiens
Source: MSigDB 2026.2.Hs, WikiPathways

Members (145):
TBK1, CYLD, IKBKE, IFNAR1, AKT1, TIFA, NFKBIA, IRF7, RBCK1, PELI1, RAC1, STAT1, MAP2K2, TNFAIP3, AKT2, JUN, TLR7, MAP3K7, IL1B, AKT3, IFNA5, TLR3, TICAM2, PELI3, TRAF6,
IFNA17, IFNA21, CTNNAL1, CCL3, TRAFD1, TAB2, IFNB1, MAPK1, TLR2, SPP1, MAPK3, IFNA14, PIK3R1, IFNA2, PIK3R3, PIK3CD, IFNA10, CUEDC2, IRF3, RELA, MIR98, SIGIRR, SQSTM1, IRAK2, MAP2K4,
MYD88, MLST8, TOLLIP, CCL5, NFKB1, IL12B, SYK, CXCL10, MIR146A, IFNA6, MAPK14, MBL2, MIRLET7E, NFKB2, PIK3R2, PIK3CA, MAPK10, CXCL9, TMED7, TLR4, MAP2K6, CD40, IKBKB, SFTPA2, MAPK8,
IRAK1, IRF5, FOS, ZMYND11, IKBKG, TAB1, FBXW5, CXCL11, CHUK, PLK1, MAP2K7, OTUD5, TLR8, PTPN6, MIR105-1, IFNA8, IFNA1, IFNA16, TNF, MIRLET7I, CD80, TIRAP, TREM1, FADD, TICAM1,
PIK3CG, TLR9, MAPK9, PIK3R5, BTK, LY96, USP7, TLR5, CASP8, TLR1, CD86, IFNA7, SOCS1, SARM1, PELI2, IRAK4, RNF41, MAP2K1, IFNAR2, TAB3, RNF31, TRAF3, SFTPD, IL12A, MAP2K3,
CD180, CD14, MIR155, MAPK12, PIK3CB, MAPK13, IRAK3, LBP, IFNA4, CCL4, MAP3K8, SMAD6, IL6, RIPK1, RNF216, MAPK11, CXCL8, IFNA13, CISH, TLR6

Set: WP_REGULATION_OF_TOLL_LIKE_RECEPTOR_SIGNALING
Regulation of toll like receptor signaling
Exact source: WP1449
